# circadian sleep/wake cycle process

Organism: Xenopus tropicalis
Source: Gene Ontology annotations
Aspect: biological process
Evidence codes: IEA electronic annotation

A behavioral process involved in the cycle from wakefulness through an orderly succession of sleep states and stages that occurs on an approximately 24 hour rhythm.

Genes annotated directly (1):
- hcrtr2 (hypocretin (orexin) receptor 2): acts upstream of or within, IEA

Identifier: GO:0022410
Parent terms: is a circadian behavior; part of circadian sleep/wake cycle
